lipid modification
Macaca mulatta, Gene Ontology annotations

The covalent alteration of one or more fatty acids in a lipid, resulting in a change in the properties of the lipid.

Identifier: GO:0030258
Parent terms: is a lipid metabolic process
Child terms with annotated genes: lipid hydroxylation (3); lipid oxidation (65); lipid phosphorylation (8); phospholipid dephosphorylation (42); lipid modification by small protein conjugation (1)
Aspect: biological process
Evidence codes: IBA biological aspect of ancestor

Genes annotated directly: involved in, IBA (6):
- MBOAT1 (membrane bound O-acyltransferase domain containing 1)
- MBOAT2 (membrane bound O-acyltransferase domain containing 2)
- PORCN (porcupine O-acyltransferase)
- A0A5F7ZAC5
- LPCAT3 (lysophosphatidylcholine acyltransferase 3)
- MBOAT7 (membrane bound O-acyltransferase domain containing 7)

Further genes annotated to more specific terms (119):
- A0A5F8A8V4
- ABCD1 (ATP binding cassette subfamily D member 1)
- ABCD2 (ATP binding cassette subfamily D member 2)
- ABCD3 (ATP binding cassette subfamily D member 3)
- ABCD4 (ATP binding cassette subfamily D member 4)
- ACAA1 (acetyl-CoA acyltransferase 1)
- ACAA2 (acetyl-CoA acyltransferase 2)
- ACAD10 (acyl-CoA dehydrogenase family member 10)
- ACAD11 (acyl-CoA dehydrogenase family member 11)
- ACADM (acyl-CoA dehydrogenase medium chain)
- ACADS (acyl-CoA dehydrogenase short chain)
- ACADVL (acyl-CoA dehydrogenase very long chain)
- ACOX1 (acyl-CoA oxidase 1)
- ACOX2 (acyl-CoA oxidase 2)
- ACOX3 (acyl-CoA oxidase 3, pristanoyl)
- ADH4 (alcohol dehydrogenase 4 (class II), pi polypeptide)
- ADH5 (alcohol dehydrogenase 5 (class III), chi polypeptide)
- ADIPOQ (adiponectin, C1Q and collagen domain containing)
- ADIPOR1 (adiponectin receptor 1)
- ALOX12 (arachidonate 12-lipoxygenase, 12S type)
- ALOX12B (arachidonate 12-lipoxygenase, 12R type)
- ALOX15 (arachidonate 15-lipoxygenase)
- ALOX5 (arachidonate 5-lipoxygenase)
- ALOXE3 (arachidonate lipoxygenase 3)
- AUH (AU RNA binding methylglutaconyl-CoA hydratase)
- BDH2 (3-hydroxybutyrate dehydrogenase 2)
- BPNT1 (3'(2'), 5'-bisphosphate nucleotidase 1)
- BPNT2 (3'(2'), 5'-bisphosphate nucleotidase 2)
- C1QTNF9 (C1q and TNF related 9)
- CPT1A (carnitine palmitoyltransferase 1A)
- CPT1B (carnitine palmitoyltransferase 1B)
- CPT1C (carnitine palmitoyltransferase 1C)
- CPT2 (carnitine palmitoyltransferase 2)
- CRAT (carnitine O-acetyltransferase)
- CROT (carnitine O-octanoyltransferase)
- CYP1A1 (cytochrome P450 family 1 subfamily A member 1)
- CYP3A4 (cytochrome P450 3A64)
- CYP3A43 (cytochrome P450 family 3 subfamily A member 43)
- CYP4V2 (cytochrome P450 family 4 subfamily V member 2)
- DECR1 (2,4-dienoyl-CoA reductase 1)
- DGKA (diacylglycerol kinase alpha)
- DGKB (diacylglycerol kinase beta)
- DGKD (diacylglycerol kinase delta)
- DGKE (diacylglycerol kinase epsilon)
- DGKG (diacylglycerol kinase gamma)
- DGKI (diacylglycerol kinase iota)
- DGKQ (diacylglycerol kinase theta)
- DGKZ (diacylglycerol kinase zeta)
- ECH1 (enoyl-CoA hydratase 1)
- ECHDC1 (ethylmalonyl-CoA decarboxylase 1)
- ECHDC2 (enoyl-CoA hydratase domain containing 2)
- ECHS1 (enoyl-CoA hydratase, short chain 1)
- ECI1 (enoyl-CoA delta isomerase 1)
- ECI2 (enoyl-CoA delta isomerase 2)
- EHHADH (enoyl-CoA hydratase and 3-hydroxyacyl CoA dehydrogenase)
- EPHX2 (epoxide hydrolase 2)
- ETFA (electron transfer flavoprotein subunit alpha)
- ETFB (electron transfer flavoprotein subunit beta)
- ETFDH (electron transfer flavoprotein dehydrogenase)
- F7CFF5
- FIG4 (FIG4 phosphoinositide 5-phosphatase)
- GCDH (glutaryl-CoA dehydrogenase)
- HACL1 (2-hydroxyacyl-CoA lyase 1)
- HADH (hydroxyacyl-CoA dehydrogenase)
- HADHA (hydroxyacyl-CoA dehydrogenase trifunctional multienzyme complex subunit alpha)
- HADHB (hydroxyacyl-CoA dehydrogenase trifunctional multienzyme complex subunit beta)
- HAO1 (hydroxyacid oxidase 1)
- HAO2 (hydroxyacid oxidase 2)
- HNRNPL (heterogeneous nuclear ribonucleoprotein L)
- HSD17B10 (hydroxysteroid 17-beta dehydrogenase 10)
- HSD17B4 (hydroxysteroid 17-beta dehydrogenase 4)
- IMPA1 (inositol monophosphatase 1)
- IMPA2 (inositol monophosphatase 2)
- INPP1 (inositol polyphosphate-1-phosphatase)
- INPP5A (inositol polyphosphate-5-phosphatase A)
- INPP5B (inositol polyphosphate-5-phosphatase B)
- INPP5D (inositol polyphosphate-5-phosphatase D)
- INPP5E (inositol polyphosphate-5-phosphatase E)
- INPP5F (inositol polyphosphate-5-phosphatase F)
- INPP5J (inositol polyphosphate-5-phosphatase J)
- INPP5K (inositol polyphosphate-5-phosphatase K)
- INPPL1 (inositol polyphosphate phosphatase like 1)
- LOC713683 (polyunsaturated fatty acid (12S)/(13S)-lipoxygenase, epidermal-type-like)
- MTM1 (myotubularin 1)
- MTMR1 (myotubularin related protein 1)
- MTMR2 (myotubularin related protein 2)
- MTMR3 (myotubularin related protein 3)
- MTMR4 (myotubularin related protein 4)
- MTMR6 (myotubularin related protein 6)
- MTMR7 (myotubularin related protein 7)
- MTMR8 (myotubularin related protein 8)
- MTMR9 (myotubularin related protein 9)
- OCRL (OCRL inositol polyphosphate-5-phosphatase)
- PEX2 (peroxisomal biogenesis factor 2)
- PHYH (phytanoyl-CoA 2-hydroxylase)
- PIP4P1 (phosphatidylinositol-4,5-bisphosphate 4-phosphatase 1)
- PIP4P2 (phosphatidylinositol-4,5-bisphosphate 4-phosphatase 2)
- PLA2G7 (phospholipase A2 group VII)
- PLPP1 (phospholipid phosphatase 1)
- PLPP3 (phospholipid phosphatase 3)
- PLPP5 (phospholipid phosphatase 5)
- PLPP6 (phospholipid phosphatase 6)
- PLPPR1 (phospholipid phosphatase related 1)
- PLPPR2 (phospholipid phosphatase related 2)
- PLPPR3 (phospholipid phosphatase related 3)
- PLPPR4 (phospholipid phosphatase related 4)
- PLPPR5 (phospholipid phosphatase related 5)
- PPARD (peroxisome proliferator activated receptor delta)
- PTEN (phosphatase and tensin homolog)
- RNF213 (ring finger protein 213)
- SACM1L (SAC1 like phosphatidylinositide phosphatase)
- SAMD1 (sterile alpha motif domain containing 1)
- SCP2 (sterol carrier protein 2)
- SGPP1 (sphingosine-1-phosphate phosphatase 1)
- SGPP2 (sphingosine-1-phosphate phosphatase 2)
- SLC25A17 (solute carrier family 25 member 17)
- SLC27A2 (solute carrier family 27 member 2)
- SYNJ1 (synaptojanin 1)
- SYNJ2 (synaptojanin 2)
